vascular wound healing
Rattus norvegicus, Gene Ontology annotations

Blood vessel formation when new vessels emerge from the proliferation of pre-existing blood vessels and contribute to the series of events that restore integrity to damaged vasculature.

Identifier: GO:0061042
Parent terms: is a angiogenesis involved in wound healing
Aspect: biological process
Evidence codes: IEA electronic annotation; ISO sequence orthology

Genes annotated directly (3):
- Adipor2 (adiponectin receptor 2): involved in, IEA; ISO
- Gata2 (GATA binding protein 2): involved in, IEA; ISO
- Mcam (melanoma cell adhesion molecule): involved in, IEA; ISO

Genes annotated directly: involved in, ISO (6):
- Npr2 (natriuretic peptide receptor 2)
- Hpse (heparanase)
- Ndnf (neuron-derived neurotrophic factor)
- Vegfa (vascular endothelial growth factor A)
- Kdr (kinase insert domain receptor)
- Cd34 (CD34 molecule)
